# Chronic rhinitis

Organism: Homo sapiens
Source: DisGeNET, all sources
Class: Disease or Syndrome

Score 0.1 to 0.3 (14):
- CLCN7 (Cl-/H+ antiporter 7)
- DRC4 (dynein regulatory complex subunit 4)
- TNFSF11 (TNF superfamily member 11)
- TCIRG1 (T cell immune regulator 1, ATPase H+ transporting V0 subunit a3)
- DNAH1 (dynein axonemal heavy chain 1)
- DNAI1 (dynein axonemal intermediate chain 1)
- SNX10 (sorting nexin 10)
- SLC29A3 (solute carrier family 29 member 3)
- DNAI2 (dynein axonemal intermediate chain 2)
- ODAD4 (outer dynein arm docking complex subunit 4)
- DNAL1 (dynein axonemal light chain 1)
- RSPH9 (radial spoke head component 9)
- RSPH4A (radial spoke head component 4A)
- DNAAF19 (dynein axonemal assembly factor 19)

Score below 0.1, mostly text-mined (1):
ZBTB7A

UMLS: C0008711
